Organism: Homo sapiens
Source: Enrichr library Rare Diseases GeneRIF Gene Lists
Set type: genes associated with a disease
Resource: https://www.ncbi.nlm.nih.gov/gene/about-generif

Genes (38):
CFAP418, DDX59, NEK1, GLI2, GLI1, RAB23, BBS10, LCA5, MSX2, IFT38, IFT140, IKZF1, LMBR1, SUFU, HOXA13, GLI3, CEP290, DEL9P, ZNF141, TMEM67, LZTFL1, KIF7, MIPOL1, BBS9, BBS2,
IFT52, TBX3, IFT172, BBIP1, ARL6, MKS1, BMP4, EVC2, TMC1, HOXA@, EVC, OFD1, PITX1

Gene list: Polydactyly postaxial
